# E2F3 (E2F transcription factor 3)

Organism: Homo sapiens
Source: ChEA3 tissue library, hematopoietic
Content: genes co-expressed with the factor in samples of this tissue

Co-expressed genes (300):
RP11-803A13.1, VN1R5, AC013268.4, AC007064.29, NPAP1P7, RP11-1166P10.7, TAF1C, SLC25A36P1, RP1-298M8.1, HNF4GP1, OR52L2P, OR5V1, RAD54L, OTOGL, MRGPRX2, RP11-136I13.1, TRGJP2, EXOSC2, RP11-56H16.1, RP5-965K10.3, NIP7P3, GGTA1P, LIAT1, ZMYM3, RP5-849L7.1,
AC008694.2, ZBTB3, RP11-720N19.1, TRIQK, RBMX2P1, TRGJP1, ANP32CP, PLPP7, RP3-407E4.2, HMGB3P8, TYSND1, ANKRD6, RTN3, H3P38, THEM6, TEX29, RP11-73E6.2, RPS6P12, FAT4, MTATP6P19, ARL2BPP6, CATSPER3, CDC42EP3P1, PRXL2B, RP11-263K4.1,
RP5-996D20.3, BTF3P7, TMEM139, FKBP4P7, ZNF112, TRIM65, DPH3, RP5-1163L11.2, MED11, SLC30A5, ZNF207, ATP13A4, GPR156, RAB8A, SETP2, CTNNB1, RPS20P2, NSMAF, PGAM5P1, FNTAP2, RP11-341N2.5, RP5-877J2.1, POLR3A, PTCHD4, ZNF687,
ZDHHC21, SETP3, CSNK1A1, USP17L7, OR5B15P, BNIP3P22, AC112229.6, JADE2, RPL36P16, GTF2IP3, PSMF1, ZDHHC12, ADAM1A, RP11-167P23.4, SDHDP1, TMF1, RP11-356I18.1, CROT, CCDC87, GPX1P2, SETP16, L3HYPDH, OR55B1P, ERVW-2, CDCA7,
RP1-95L4.2, MOSPD3, RP11-43D4.2, PHLDA2, AC111200.7, SOX12, ZNF581, CYREN, TGM6, PDCD5P2, TPRX1, SRSF10P1, ATP5MFP1, RP11-752G15.4, NRBF2P1, FRAT2, ENTR1P1, PSMD7, RPL7AP69, MYO5A, PKHD1L1, RP11-312B8.2, WDR36, NCR3LG1, TAS2R31,
MTATP6P27, SLC30A8, B3GALT6, WSB2, MILR1, RP11-46I1.2, RPSAP38, FOSL1, TXNDC17, NSD2, E2F3P1, MSL2, TBCCD1, SLC25A33, RPP40, FCER1A, MYOD1, LRRC75B, HIGD1AP1, SPA17P1, MPHOSPH10, CCDC22, OR13E1P, AKIRIN2P1, RP11-781E19.1,
ZRSR2P1, MMEL1, TMEM201, CUL1P1, DCUN1D5, MTND3P5, HMGN1, RPS2P6, GPR137C, TRIM43B, SDCCAG8, RSL24D1P3, OR5H14, PIGF, CFAP144P2, RP11-231E6.3, SSTR1, RNF150, CERS6, UBE2Q1, AL355480.2, RP11-686D22.7, SIAH3, CORO7-PAM16, CBX5,
RP11-102M11.1, TOP2A, CCNQP3, RAC1, NECTIN2, AC097711.1, ST3GAL6, RP11-478B9.2, RGP1, MBOAT1, ERC1, MEN1, SZRD1, PLXNC1, FAM50B, RBM22, CEACAM5, ULK2, SEC24B, RP11-23J18.1, RP3-334F4.2, STOML2, AC009961.2, ZFP91, SARS2,
GCH1, TOMM70, TPI1P1, PABPC1P3, IPCEF1, MPIG6B, C5orf34, OR6L1P, SCRN1, RP11-240B13.2, RP11-191L9.5, COPA, RP11-153M3.1, SETP22, PGAM5, ROCK1, SCAF8, TRPC4AP, SUN3, RP11-19N8.2, MFAP1, HERC2P3, CCAR2, YWHAG, OR5M1,
DDN, NIT2, HARS2, OSGIN2, GART, CIAO1, IST1, YJU2, U82695.5, PPIH, DDX24, PRPF19, OR7E11P, TIMM9, MRPS21P7, AC123900.2, MAPDA, H3C6, HNRNPFP1, AAAS, PTPN22, KLHL15, TICAM1, AC093616.4, CTB-60B18.17,
PTP4A1P3, RP11-340I6.6, OSBP, RECQL5, CHD8, MFSD6, SETP10, ATP5F1B, AC004129.9, RP11-809N8.6, RBM22P4, RP4-620F22.3, OR13A1, YPEL5P3, ZNF784, MRPS21P8, ADARB1, TAMM41, WDCP, NRBF2, PABPC1P10, CTA-242H14.1, RP11-216N14.5, GLT6D1, RP11-1396O13.1,
CHRFAM7A, NAT8B, RP11-175B9.2, RP11-510I21.1, GM2AP1, CAB39, RRP9, SMARCD1, NTPCR, RPL7L1P11, RP3-428A13.1, EIF4E2P1, AP3M1, PDCD2, ZNF81, SECISBP2, EZH2, ETV6, ARF3, RP11-624D20.1, RP11-829H16.1, SREBF2, RNF44, FDFT1, RP11-360A9.3
